Regulator: RHOXF2 (Rhox homeobox family member 2)
Organism: Homo sapiens
Source: RegNetwork

Targets (33):
DAZAP2 VPS25 TOLLIP LZTS2 LENG8 RAMAC NEU4 ATN1 RBFOX1 CCNK RBPMS EFEMP2 RHOXF2 UTP6 CLASRP FBF1 RBM11 PITX1 DVL2 PSMF1 SERF2 EWSR1 PLOD3 TENT5D ZBTB32
CHAC1 TENT5B DTX2 ATXN1 CLDN7 UPF1 RADIL RBFOX2
